Organism: Homo sapiens
Source: Harmonizome dataset TargetScan Predicted Nonconserved microRNA Targets
Set type: microRNA
Association: target gene-microRNA associations predicted using nonconserved miRNA seed sequences
Measurement: association by computational motif search

Genes (485):
MATN2, BIVM, CCDC142, SAMD7, ZBTB14, ALDH6A1, PAPPA2, DAPK2, WAPL, PARD3B, ZC3H13, SMIM18, SNX18, DUSP23, TMEM144, POLG, DDAH2, WNT5A, MOB1B, KDSR, THTPA, RCAN2, SPTLC2, TASL, SZT2,
RNF139, PHACTR1, EARS2, EBP, DHX57, CALHM2, PTPDC1, HSPA1L, RCC2, KIF6, COG2, C14orf93, CLSTN2, NKX3-1, CLTC, SOX17, TEX12, ZBTB2, IL19, IRGQ, NIT1, ZBTB35, ZDHHC12, MCMDC2, MITF,
PCSK6, CDC40, MMP3, PGAM5, TMLHE, GLRA1, CEP85L, STK16, RAPH1, SEZ6L, NUP35, KIF27, PDPN, ZNF441, QKI, PRICKLE1, TMEM213, TNP1, RTN4RL1, ACP5, SLC22A12, ING3, EVC, IPO5, RPRD1A,
TMCO4, NPR1, KRTAP4-5, CDH1, FAM53B, USP27X, GNB2, RAB3IL1, MPV17L2, KRTAP10-11, LTBR, ZNF589, CCNK, WNT8A, NFASC, KCND3, PIWIL1, UTY, DROSHA, ASCC3, EXOC6, CHMP7, MRPL22, ERC2, SLC12A9,
VASP, NCEH1, CLEC4E, NEDD9, PCSK1, FRMD4B, ASGR1, KLC4, LRRC1, CLOCK, ITPKA, GMEB2, ABRAXAS1, DDX6, RTP2, GDI2, SEPTIN6, LSM2, ZNF18, HYOU1, PORCN, LPIN3, IMPG2, CDH22, ZBTB22,
EFTUD2, FBXW5, LRRC75A, PRADC1, PTPN18, CIBAR2, KCTD15, GET4, SYNPO, SUPT3H, HAS3, FIBIN, ST3GAL4, NAGS, GDF6, SSH1, TRPC7, ATRN, CLDN15, ADRA1A, SMAP1, ARRB2, SIDT1, AIRE, CD83,
LAMP1, VPS9D1, MOV10, RPP14, SCN2B, PC, SYNGR3, CSH2, GANAB, CRLF1, UBQLNL, TTC17, PATE4, CBLN1, ATF5, DRP2, ESR2, ARHGAP22, SUSD6, CHURC1, RNASE12, NPTXR, TSPAN3, ISG20L2, LRATD2,
AGFG2, RAB3B, CDK5RAP1, ISL2, CFD, CSNK1A1, LIMD2, NOL6, TEF, OXTR, C11orf52, CD84, ST14, MOB3C, RECQL5, CNP, SLC11A2, CLTA, NCMAP, TBC1D16, CALHM1, GGTLC2, ZNF624, GGT1, ERGIC1,
RING1, SLC25A17, TMUB1, SQLE, ARMC5, ADD2, DPP6, SH3BP5, ROBO3, USP48, FIGNL2, RHOB, CCDC134, TPD52L3, SEC61A1, TNFSF8, CYP2A13, POU2F3, ARHGAP12, KANSL3, GADD45B, GRK6, TSHZ2, TIMP3, AKR7L,
AIG1, NBR1, ZNF449, SLCO5A1, DNAJB1, CHDH, SYS1, ACAN, ZNF740, KCNH2, AMIGO3, RUSF1, NKX2-3, NFKB2, SNRPE, CPNE5, ATP6V0A1, BDH1, TMEM181, PDE4D, NALF2, HS1BP3, HMGCR, DIO2, SLC37A2,
POM121C, CSRP1, TEC, MSX2, MAK16, MYOG, RAB43, SPEN, CELF2, HOXA10, TUBB, CPXM1, POM121, RIMS1, CHST10, RAVER1, MAFF, STAT5A, PDX1, EDA2R, PRRX1, NR2E3, SLC39A11, ICA1L, MIEF1,
PDE12, GPR3, SLAMF7, CD2BP2, CCT5, NEU4, MGAT1, EPX, NUAK1, TFCP2L1, KCNK5, KCNK10, ENDOV, ZDHHC22, TMEM129, EEF1A1, PCSK9, KCNQ1, ERO1A, EPHB2, HS6ST1, DOCK9, SUMF1, PHLDB2, SLC25A37,
TLDC2, CACNG4, PLXNA4, KIRREL3, FOSB, ZKSCAN3, RDM1, RAB3GAP2, RBSN, ZNF839, UBN1, ANKRD23, PDE2A, MED31, C1orf216, PKNOX2, NIPAL3, KLK2, XXYLT1, TSR2, COL9A2, MTMR2, SPIRE2, SNX29, CERS1,
LIPE, COL18A1, TRIM2, MFGE8, FAM218A, LENG9, CHRNB2, ACAD8, CD164L2, AMBRA1, KAT8, GFAP, PGAP3, LDLRAP1, PLEKHH2, ISOC2, TFCP2, CCDC3, ZNRF1, STRA6, NDE1, ESRRA, GOPC, CERS2, SVEP1,
SHF, DENND11, MRM1, EPHX2, ADRB3, CUX2, STAR, PAIP2B, FBXO17, PAQR5, MEGF8, DBNDD1, EIF2S2, MACROD2, BEAN1, NEURL1B, DCTN4, LRRK1, FAF2, ZNF578, BARHL1, SDC4, CAMK1D, TRAPPC10, LIN28B,
OSM, AP5Z1, SLC12A2, CAMTA2, PTGIR, CCR6, ARL13B, B3GALT1, RTL5, ANTXR1, KIF4A, FKBP10, TENT5C, SPEG, HIC2, RPTOR, EI24, HNRNPUL1, MYRF, LRRC20, ARHGEF26, RASSF3, CAMKK2, LINGO3, KIF4B,
STEAP3, ANO1, PLPPR5, GBX2, CASTOR3P, AIF1, DOK6, LGI2, RNF166, GPR68, CALM3, ORC4, ZNF772, EXOC7, ISY1-RAB43, RBM38, RAB2A, ETV3L, GNAZ, PLEKHA2, TRIM46, BEST4, PHF19, SEMA4F, CNN1,
PPP3R2, ANGEL2, PUM3, MAPK8IP3, LINC02860, SAMTOR, BKGD, FLYWCH1, ZNF619, FRAS1, FCGR3B, FCGR3A, AGPAT4, POLR3F, CNTN2, CX3CL1, PCDH17, MAB21L3, PTGFR, MYRIP, GARIN6, XPO4, ZNF641, WDR72, GP1BA,
STAU2, NOD2, SLC8B1, NIN, NANOS2, ZNF318, SLC25A21, JUNB, FOXN1, ATP6V1C2, WDR81, SAMD4B, XRCC5, MYCL, AQP2, QDPR, MED13, GDF11, PRPF18, ARNT, NPL, SLC45A4, NDUFA10, SNX27, CMKLR1,
PXN, TMEM127, NUDT4, IL4R, LONRF3, AFDN, TSPAN7, APC2, PCP4L1, C7orf57

Set: hsa-miR-3127-3p
Link: http://www.targetscan.org/cgi-bin/targetscan/vert_70/targetscan.cgi?mirg=hsa-miR-3127-3p
